Organism: Homo sapiens
Source: Alliance of Genome Resources disease annotations
Evidence codes: IAGP association of genotype and phenotype; IEA electronic annotation

Associated genes (1):
- HSPG2 (heparan sulfate proteoglycan 2): implicated via orthology, IEA based on Hspg2 (Mmu) | implicated, IAGP

Disease: Silverman-Handmaker type dyssegmental dysplasia
An osteochondrodysplasia characterized by short-limbed dwarfism, anisospondyly, and neonatal lethality that has material basis in autosomal recessive inheritance of homozygous or compound heterozygous mutation in the gene encoding perlecan (HSPG2) on chromosome 1p36.
Identifier: DOID:0090032
Synonyms: anisospondylic camptomicromelic dwarfism; anisospondylic camptomicromelic dwarfism, Silverman-Handmaker type; DDSH; Dyssegmental dwarfism; Dyssegmental Dwarfism, Silverman-Handmaker Type; dyssegmental dysplasia
Parent terms: is a autosomal recessive disease; is a osteochondrodysplasia; is a Dwarfism
